Organism: Dictyostelium discoideum
Source: Gene Ontology annotations
Aspect: cellular component
Evidence codes: IBA biological aspect of ancestor; IDA direct assay

Genes annotated directly (8):
- ndrA (NDR family protein kinase): located in, IDA (existence starts and ends during mitotic prometaphase) PMID:21134080
- gskA (GSK family protein kinase): is active in, IDA (existence starts and ends during mitotic cytokinesis) PMID:23787121
- kif2 (kinesin family member 2): is active in, IBA | located in, IDA PMID:10854856
- cdk5 (CDK family protein kinase): is active in, IDA (existence overlaps mitotic metaphase; existence overlaps mitotic anaphase) PMID:21766205
- DDB_G0290325 (hypothetical protein): is active in, IBA
- svkA (STE20 family protein kinase): located in, IDA (existence overlaps mitotic cytokinesis) PMID:18042625
- kif13 (kinesin family member 13): is active in, IBA
- mad1: is active in, IBA

Further genes annotated to more specific terms (14):
- DDB_G0287165 (AAA ATPase domain-containing protein)
- kif10 (kinesin family member 10)
- plk (polo family protein kinase)
- DDB_G0286713 (hypothetical protein)
- ctxA (actin binding protein)
- DDB_G0283111 (centrosomal protein 75 kDa)
- DDB_G0277133 (SNF7 family protein)
- myoC (class I myosin)
- DDB_G0282851 (hypothetical protein)
- DDB_G0278793 (hypothetical protein)
- corA (WD-40 repeat-containing protein)
- DDB_G0280249 (hypothetical protein)
- DDB_G0284219 (hypothetical protein)
- DDB_G0285313 (hypothetical protein)

GO term: mitotic spindle
A spindle that forms as part of mitosis. Mitotic and meiotic spindles contain distinctive complements of proteins associated with microtubules.
Identifier: GO:0072686
Parent terms: is a spindle
Child terms with annotated genes: mitotic spindle astral microtubule (1); mitotic spindle pole (8); mitotic spindle midzone (4); mitotic spindle microtubule (2)
